Organism: Gallus gallus
Source: Gene Ontology annotations
Aspect: biological process
Evidence codes: IEA electronic annotation

Genes annotated directly (1):
- PARK2 (parkin RBR E3 ubiquitin protein ligase): involved in, IEA

GO term: negative regulation of spontaneous neurotransmitter secretion
Any process that stops, prevents or reduces the frequency, rate or extent of spontaneous neurotransmitter secretion.
Identifier: GO:1904049
Synonyms: down regulation of spontaneous neurotransmitter secretion; down regulation of stimulus-independent neurotransmitter secretion; down-regulation of spontaneous neurotransmitter secretion; down-regulation of stimulus-independent neurotransmitter secretion; downregulation of spontaneous neurotransmitter secretion; downregulation of stimulus-independent neurotransmitter secretion
Parent terms: is a negative regulation of neurotransmitter secretion; is a regulation of spontaneous neurotransmitter secretion
Regulates: negatively regulates spontaneous neurotransmitter secretion
